# hereditary spastic paraplegia 8

Organism: Homo sapiens
Source: Rat Genome Database disease ontology annotations
Evidence codes: EXP inferred from experiment; IAGP association of genotype and phenotype

A hereditary spastic paraplegia that has material basis in mutation in the KIAA0196 gene on chromosome 8q24.

Genes annotated directly (5):
- DNM1L (dynamin 1L): IAGP from ClinVar PMID:25741868
- NSD1 (nuclear receptor binding SET domain protein 1): IAGP from ClinVar PMID:25741868
- SETBP1 (SET binding protein 1): IAGP from ClinVar PMID:25741868
- TBK1 (TANK binding kinase 1): IAGP from ClinVar PMID:25741868
- WASHC5 (WASH complex subunit 5): EXP from CTD; IAGP from ClinVar; IAGP from OMIM; 13 more

Identifier: DOID:0110823
Synonyms: autosomal dominant spastic paraplegia 8; autosomal dominant spastic paraplegia type 8; spastic paraplegia 8; spastic paraplegia type 8; SPG 8; SPG8
Parent terms: is a autosomal dominant disease; is a hereditary spastic paraplegia
